Organism: Homo sapiens
Source: Human Phenotype Ontology gene annotations

Genes with this phenotype in their diseases (16):
- CPLANE1 (ciliogenesis and planar polarity effector complex subunit 1): orofaciodigital syndrome type 6 (OMIM:277170); Orofaciodigital syndrome type 6 (ORPHA:2754, frequent)
- ECM1 (extracellular matrix protein 1): Lipoid proteinosis (ORPHA:530, very frequent)
- FAM149B1 (family with sequence similarity 149 member B1): Orofaciodigital syndrome type 6 (ORPHA:2754, frequent)
- KIAA0753 (KIAA0753): Orofaciodigital syndrome type 6 (ORPHA:2754, frequent)
- KIF7 (kinesin family member 7): Orofaciodigital syndrome type 6 (ORPHA:2754, frequent)
- NEK1 (NIMA related kinase 1): Orofaciodigital syndrome type 2 (ORPHA:2751, frequent); orofaciodigital syndrome II (OMIM:252100, frequent)
- OFD1 (OFD1 centriole and centriolar satellite protein): orofaciodigital syndrome I (OMIM:311200); Orofaciodigital syndrome type 1 (ORPHA:2750, frequent); Orofaciodigital syndrome type 6 (ORPHA:2754, frequent)
- PDE11A (phosphodiesterase 11A): Carney complex (ORPHA:1359, occasional)
- PDE6D (phosphodiesterase 6D): Orofaciodigital syndrome type 6 (ORPHA:2754, frequent)
- PRKAR1A (protein kinase cAMP-dependent type I regulatory subunit alpha): Carney complex (ORPHA:1359, occasional)
- RBM10 (RNA binding motif protein 10): TARP syndrome (ORPHA:2886, very rare); TARP syndrome (OMIM:311900, occasional)
- SCNM1 (sodium channel modifier 1): orofaciodigital syndrome 19 (OMIM:620107, 4/4)
- TCTN3 (tectonic family member 3): orofaciodigital syndrome IV (OMIM:258860); Orofaciodigital syndrome type 6 (ORPHA:2754, frequent)
- TMEM216 (transmembrane protein 216): Orofaciodigital syndrome type 6 (ORPHA:2754, frequent)
- TMEM231 (transmembrane protein 231): Orofaciodigital syndrome type 6 (ORPHA:2754, frequent)
- TOPORS (TOP1 binding arginine/serine rich protein, E3 ubiquitin ligase): Orofaciodigital syndrome type 6 (ORPHA:2754, frequent)

Phenotype: Tongue nodules
Identifier: HP:0000199
Synonyms: Lingual nodules
Parent terms: is a Abnormal tongue morphology
